# SLC46A1

Organism: Homo sapiens
Source: miEAA, NPInter mature

microRNAs (4):
- hsa-miR-136-3p
- hsa-miR-296-3p
- hsa-miR-588
- hsa-miR-221-3p
